Organism: Homo sapiens
Source: Harmonizome dataset DisGeNET Gene-Disease Associations
Set type: disease
Association: gene-disease associations curated from genetic association studies
Measurement: genetic association by data aggregation from genome-wide association and other genetic association studies

Genes (18):
ERCC6, XPA, ATP6V1A, TP63, DDB2, GMNN, XPC, HLA-B, ERCC4, ZMPSTE24, POLR3A, POLH, ERCC3, LMNA, ERCC5, ERCC2, IKZF1, ATP6V1E1

Set: Entropion
Link: https://www.disgenet.org/browser/0/1/0/C0014390
